Transcription factor: LCORL (ligand dependent nuclear receptor corepressor like)
Species: Homo sapiens
Database: ChEA3, Enrichr query co-occurrence library
Content: the 300 genes that most often appear with the factor in gene lists submitted for enrichment analysis

Co-occurring genes (299):
NCOA3, LCOR, CHD6, PDPK1, NFIB, PIK3R1, EGR1, RORA, ZNF292, NR3C1, HOOK1, PHIP, RFX3, PXDN, TCF7L2, AURKB, LRIG1, UTRN, RICTOR, CTDSP2, MBNL1, DDR2, ATRX, NFIA, ARHGAP5,
DPYSL2, TRPS1, HHAT, ALCAM, PCMTD1, REV3L, TET2, BHLHE40, NFAT5, ANKRD12, PSD3, PDE4D, DST, PRKCSH, HOOK3, CADPS2, ZEB2, CCDC88A, PIGU, ARRDC3, PGAP1, MBNL2, CHD9, ACVR2A, CELSR1,
ETNK1, NRIP1, TNRC6B, TBL1XR1, COLEC11, CPEB2, KLHL24, CREBRF, FZD9, TLE4, ERBIN, PTBP2, HOOK2, CELF2, FANCA, ZFHX3, CPEB4, IVNS1ABP, JMJD1C, SLC4A7, JARID2, AKT3, PTP4A3, FOXP1, PLPPR3,
KMT2C, TRAF3, CHEK2, LPP, ADGRL2, BMPR2, MED13, MEF2C, SLC38A2, PDLIM5, ASPH, ZNF148, CDK6, CNOT6L, ZBTB20, BAZ2B, NRXN1, POLR1G, VCAN, PCDHB16, HIF1A, APC, AUTS2, ITPR2, BCLAF1,
ARHGAP42, NBEA, SYNE2, FRYL, ATP2B1, PTEN, KLF6, KLF12, ARID5B, G2E3, DUSP12, CCNT2, FOS, VPS13A, ARID2, CAMTA1, ASAP1, ANK3, PBX1, PTPRD, NR4A2, CADM1, GNPDA1, LMO7, ARID1B,
PLCB1, HYCC2, MEIS2, WNK1, CDKN1A, TCF12, PELI1, ZEB1, RUNX1T1, TMPO, ATXN1, NEDD4L, TAOK1, ELL2, CREB1, FCHO2, BBX, BCL11A, CAMK2D, ITM2C, EDEM3, MEF2A, MBTD1, PHF20L1, MAN2A1,
OSBPL8, BRIP1, FEM1C, SETBP1, SLC39A10, CACNA2D1, ATP8A1, KDM7A, WSB1, CDH2, BACH2, AKAP9, TNS3, CRIM1, HIPK3, DLEC1, FNIP1, ARID4B, VEGFA, UBR3, TRIM2, KLF4, IGF1R, KITLG, GLCCI1,
SMARCA2, NAV2, MARCKS, RASA1, PHF3, HNRNPU, SNX13, ATF3, NEGR1, PRKACB, PTK2, MIB1, TXNIP, JUN, KCNMA1, PPIP5K2, HECA, MAN1A2, RERE, NLRP6, DMTF1, NBEAL1, PTPN4, MSI2, SERPINB8,
QSER1, MRTFA, ELOVL6, SATB1, ZBTB44, RBM39, EFNA2, ITGAV, DAAM1, ROBO1, SEMA5A, INSL6, NIPBL, LNPEP, JADE1, TIA1, CLOCK, TEAD1, HDAC9, MYO5A, SGK1, PPP1R12A, SGMS1, RABGAP1L, CISD2,
HIPK2, PIK3C2A, STXBP5, GPD2, SMC4, MPP2, EEA1, NCAPG, FOXO3, TNPO1, ZSWIM6, MYO10, LIFR, PLXNA2, PRNP, UBE3A, DDIT4, FOXN3, FGD4, FAM135A, TGFBR1, CHD2, SPAG9, IQGAP2, ZMYM2,
ATP11B, ZDHHC21, MAP3K1, MLLT3, RSF1, GNAQ, NEK7, PKN1, ID2, BRWD1, ROCK1, JAG1, RFX7, SSBP2, NR1D2, ARHGAP12, HMGCS1, PSIP1, SOX6, KIF21A, DLGAP5, KLF9, FOXN2, BCL2, SCAI,
FNBP1L, SLC25A36, AHI1, SOX4, DACH1, MAP3K2, DYRK1A, SP3, INSIG1, PTPRK, PUM2, EFNA5, SGK3, MAP4K4, CERS6, SPRED1, PKN2, SCAMP1, FNDC3A, MYO6, SLC7A11, CHD7, PHTF2, ANLN
